GO term: urokinase plasminogen activator receptor activity
Species: Mus musculus
Database: Gene Ontology annotations
Description: Combining with the urokinase plasminogen activator to initiate a change in cell activity.
Identifier: GO:0030377
Synonyms: U-plasminogen activator receptor activity; uPAR; urokinase plasminogen activator receptor
Parent terms: is a signaling receptor activity
Aspect: molecular function
Evidence codes: IEA electronic annotation; ISO sequence orthology

Genes annotated directly (1):
- Plaur (plasminogen activator, urokinase receptor): enables, IEA; ISO
